Organism: Macaca mulatta
Source: Gene Ontology annotations
Aspect: biological process
Evidence codes: IBA biological aspect of ancestor; IEA electronic annotation

Genes annotated directly (3):
- MT1X (metallothionein 1X): involved in, IBA; IEA
- MT1F: involved in, IBA; IEA
- HSF1 (heat shock transcription factor 1): involved in, IEA

Genes annotated directly: involved in, IBA (11):
A0A5F8A118, A0A5F8A269, LOC708874, LOC709273, LOC709451, LOC709619, LOC709712, MT1E, MT2A, MT3, MT4

Further genes annotated to more specific terms (2):
SLC11A1, SLC39A8

GO term: cellular response to cadmium ion
Any process that results in a change in state or activity of a cell (in terms of movement, secretion, enzyme production, gene expression, etc.) as a result of a cadmium (Cd) ion stimulus.
Identifier: GO:0071276
Synonyms: cellular response to cadmium
Parent terms: is a response to cadmium ion; is a cellular response to metal ion
Child terms with annotated genes: cellular detoxification of cadmium ion (2)
